GO term: macrophage derived foam cell differentiation
Species: Bos taurus
Database: Gene Ontology annotations
Description: The process in which a monocyte acquires the specialized features of a foam cell. A foam cell is a type of cell containing lipids in small vacuoles and typically seen in atherosclerotic lesions, as well as other conditions.
Identifier: GO:0010742
Parent terms: is a foam cell differentiation
Aspect: biological process
Evidence codes: IEA electronic annotation

Genes annotated directly (1):
- WNT5A (Wnt family member 5A): involved in, IEA
